ZNF382 (zinc finger protein 382)
Homo sapiens, ChEA3 tissue library, osteoblast

Content: genes co-expressed with the factor in samples of this tissue

Co-expressed genes (300):
ZNF383, TOGARAM2, MYLK3, ZNF891, ZNF26, ATXN3, CCDC122, FAM228B, NOPCHAP1, KLRD1, RPAP2, SLFN12L, OLA1P3, ATP9B, CCDC30, RP11-169L17.3, MYO15A, GALR1, CCDC125, SLC14A2, CFAP221, PTPN7, ZNF766, HNRNPA1P54, TMPRSS4,
KIAA2012, FRK, STK33, PPP5D1P, PCBD2, WDPCP, RDH16, IYD, AL023806.1, CFAP107, HLA-DQA1, EPPIN, REL, UNC80, NPFFR1, HCAR1, AKR1B15, NPAP1, KIR3DX1, C4BPB, NIBAN3, GADL1, TPH2, NUGGC, LY9,
ZNF19, LIN28A, MGAT4C, ALOX12P2, MRPS17P1, OPHN1, IGSF6, IKZF3, ITK, AGBL1, ATP10B, HTN1, ADGRF1, LRRC74B, MIPOL1, ZNF554, ABHD12B, MCF2L2, SSTR2, RP11-719K4.7, PLIN5, REDIC1, FAM135B, TNFRSF9, ZKSCAN3,
LST1, NLRC3, PLEKHD1, SLC28A2, HELB, IGHVII-20-3, POTEC, SCIMP, SLC27A5, PRDM7, UBE2Q2P2, ZBTB8B, PDE6A, SPN, SRGAP3, ADGRD2, SLC35E3, HTN3, LINC02898, DPY19L2P2, RP11-526A4.1, ZNF670-ZNF695, CYP4F8, C12orf60, RP11-307A17.2,
SACK1F, NCMAP, RP1-76C18.1, OPRD1, ETFBKMT, RP11-188P8.3, ZNF713, IGFL4, PCDHA4, FAM221A, CAPS2, CYP3A5, TMEM212, MYH7B, SLC25A45, KIAA1328, ZNF483, RP11-153I24.5, ZNF774, MACC1, METTL8, ZNF665, ACSM2A, KPNA5, MUC5B,
NWD1, SIDT1, TMEM182, GLIPR1L2, MTO1, LYPD5, RP11-346C16.6, NOS1, RP11-308D16.2, DCDC1, RP11-111M22.2, RGR, ACOXL, YBX1P7, GRAMD4P3, SLC24A4, AP005901.1, NOX5, ZNF471, NMNAT1, RP5-1000K24.2, FAM241A, AL596220.1, RP11-10O17.1, MOGAT3,
ABO, ZNF445, CYP1A2, LILRB4, ZC3H11D, TMC2, RP11-153M7.3, E2F3P2, SAG, VWA5B1, LRRC57, RP11-536C10.3, TCEANC, GAB2, HP, MROH7, SEC14L6, AL049794.1, ASB3, CATSPERG, CA5A, FTO, STRC, ZNF611, CTCFL,
ZNF431, APOL4, ANKLE1, ZC3H12D, SULT1B1, KRT18P1, FGF13, ADGRG2, RPL21P122, ORC4, CFAP54, USP8, GFI1B, MTURN, NCKAP1L, RP11-221H10.1, CYSLTR1, C12orf76, FCAR, CHRNA7, SLC3A1, ZIK1P1, KLHL6, BLOC1S6, KCNJ5,
DNAJC19P6, A2ML1, ZNF506, AC008072.1, GRHL2, FSIP2, RP1-85D24.3, PGPEP1, RASEF, KCNB1, MTRFR, GTF2IRD2, CYB5R5, RP11-398A8.1, FCRL3, FAM153B, LRTOMT, HBM, HAMP, SLC24A1, ZNF7, OR7D2, GRIN2B, SYT17, AL645728.1,
CFAP92, CALB1, CFAP74, RP11-74M13.4, SLC44A3-AS1, IQCF3, RPS6KA5, AC073065.3, CYP4F11, SV2B, CFAP97D1, FAM47E, POU2AF1, SYNJ2BP, ASTN2, SLC11A1, MTCO1P4, RP11-399F4.1, RP4-717M23.2, SPINK9, KIF6, IGKV1-33, RP11-116O11.2, CYP4A11, HYKK,
BMS1P17, GUSBP3, PIGR, RP11-452D2.2, HERC2P5, C4orf36, RNF125, ANXA13, TVP23A, SH2D3A, MYORG, RBFOX3, RP11-124L9.2, MORC4, DNAH2, MPIG6B, IL12RB1, CRX, SHISAL2A, CFTR, ZNF429, EYS, CDH7, GNRHR2, NANOG,
YWHAQP5, CCR4, GYG2P1, SFTPB, SLC16A10, ZNF556, RP11-1023L17.2, ZNF233, MRLN, RP4-682E18.1, HERC2P8, SCNN1G, TTC6, ALDH8A1, GSTO2, MYCBPAP, FCRL2, ADIPOQ, XKR4, TAC4, ATCAY, GRM6, RP11-589C21.1, RP11-124D2.7, TTYH1
